microRNA set: red, far-red light phototransduction (GO:0009585)
Species: Mus musculus
Database: miEAA, GO Annotations indirect mature

microRNAs (2):
- mmu-miR-139-5p
- mmu-miR-10a-5p
